heart left ventricle hypertrophy
Rattus norvegicus, Rat Genome Database, Mammalian Phenotype annotations

enlargement of heart left ventricular wall and septum from the increase in size of its cells

Identifier: MP:0002625
Synonyms: hypertrophic left ventricle; left ventricle hypertrophy; left ventricular hypertrophy
Parent terms: is a cardiac hypertrophy; is a increased heart left ventricle size; is a abnormal cardiac muscle tissue morphology; is a abnormal heart left ventricle wall morphology

Genes whose perturbation gives this phenotype (5):
- Ednra (endothelin receptor type A): PMID:16157796
- Sod3 (superoxide dismutase 3): PMID:31972339
- Lepr (leptin receptor): PMID:33568522
- Myh7b (myosin heavy chain 7B): PMID:32207065
- Egfr (epidermal growth factor receptor): PMID:12624003
